Organism: Candida albicans SC5314
Source: Gene Ontology annotations
Aspect: biological process
Evidence codes: IBA biological aspect of ancestor

Genes annotated directly: involved in, IBA (5):
- CAALFM_C207040WA (uncharacterized protein)
- CAALFM_CR10630WA (uncharacterized protein)
- RVB1
- HIT1 (Hit1p)
- RVB2 (RuvB family ATP-dependent DNA helicase reptin)

GO term: box C/D snoRNP assembly
The aggregation, arrangement and bonding together of proteins and a box C/D snoRNA to form a box C/D small nucleolar ribonucleoprotein (snoRNP) complex.
Identifier: GO:0000492
Synonyms: box C/D small nucleolar ribonucleoprotein complex assembly
Parent terms: is a small nucleolar ribonucleoprotein complex assembly
